Kinase: CDK9 (cyclin dependent kinase 9)
Organism: Homo sapiens
Source: KEA3, BioGRID 2021 library
Content: binding partners from BioGRID

Interacting proteins (563):
ABCD3 ABCF2 ABLIM1 ACACA ACIN1 ACTB ACTBL2 ACTC1 ACTG1 ACTL6A ACTN1 ACTN4 ACTR3 ADAR ADD1 AFF1 AFF3 AFF4 AGR2 AHNAK2 AHSA1 AIFM1 AIP AKR1B10 AKR1C3
ALDH1A1 ALDH1B1 ALK ALYREF ANLN ANXA2 APC AR ARAF ARF4 ARHGAP17 ARHGEF10L ARID3B ARNT ARPC3 ARPC4 ARPC5L ASNS ASPH ATAD3A ATG16L1 ATM ATP1A1 ATP2A2 ATP5F1A
ATP5F1B ATP5F1C ATP6V1H ATR ATRIP BANF1 BARD1 BCL10 BMPR1A BMS1 BRCA1 BRCA2 BRD4 BRDT CAD CALM1 CAPZA1 CAPZA2 CAPZB CASK CASP8 CAV1 CBX3 CCAR2 CCDC120
CCDC87 CCNH CCNK CCNT1 CCNT2 CCT2 CCT3 CCT4 CCT5 CCT8 CDC34 CDC37 CDC42BPA CDC5L CDC7 CDC73 CDK12 CDK15 CDK5R1 CDK7 CDK9 CDKN1C CEBPB CENPA CFL1
CHEK1 CIT CKAP5 CLSPN CLTC CNOT9 COMT COPB2 CORO1C COXFA4 CSNK1A1 CSNK2A1 CSNK2B CSRP1 CSTF3 CTDP1 CTNNA1 CTNNB1 CTR9 CTTN CUL1 DBN1 DDOST DDX17 DDX21
DDX24 DDX27 DDX39A DDX3X DDX5 DHX9 DLD DNAJB12 DNM2 DOCK5 DPF2 DSTN DTYMK EAF1 EDC4 EEF1A1 EEF1A2 EEF1B2 EEF1D EFTUD2 EGLN3 EHD2 EIF2S3 EIF4E EIF4G1
EIF4G2 ELAVL1 ELL ELL2 EMD EML4 ESR2 EWSR1 EXOSC3 EXOSC4 EXOSC5 FASN FBXL19 FBXO25 FGFR1 FGFR4 FGR FKBP3 FKBP5 FLII FLNA FLNB FTL FTSJ3 FUBP1
FUBP3 FUS G3BP2 GANAB GAPDH GATA6 GFPT1 GNB2 GRN GSN GSS GTF2F1 H1-3 H1-4 H2AC18 H2AX H2BC1 H2BC13 H2BC21 H3C1 H3C14 H4C1 H4C14 HCK HDAC4
HEXIM1 HEXIM2 HIF1A HINT1 HLA-A HLTF HMGB3 HNRNPA0 HNRNPA1 HNRNPA2B1 HNRNPA3 HNRNPC HNRNPD HNRNPH1 HNRNPK HNRNPL HNRNPM HNRNPR HNRNPU HP1BP3 HSP90AA1 HSP90AA4P HSP90AA5P HSP90AB1 HSP90AB3P
HSP90AB4P HSPA1A HSPA2 HSPA5 HSPA6 HSPA8 HSPA9 HSPB1 HSPD1 HUWE1 IARS1 IDH3B IGF2BP1 IGF2BP2 IL6ST ILF2 ILF3 ILKAP IMMT IMP3 ING5 IQGAP1 KHSRP KIF14 KIF23
KIF5B KLC4 KMT2A KPNA2 KPNB1 KRT10 KRT18 KRT19 KRT2 KRT7 KRT8 LANCL2 LARP1 LARP4 LARP7 LASP1 LBR LBX2 LMNB1 LMO7 LRRC59 LRRFIP2 MAP2K2 MAP2K3 MAP4
MARS1 MATR3 MBP MDFIC MDM2 MED1 MED12 MED26 MED28 MEPCE METTL3 MGST1 MLH1 MLLT1 MLLT3 MROH7 MRPL12 MRPL41 MRPS14 MRPS27 MSH2 MSL1 MSL2 MSN MTHFD1L
MYBL2 MYC MYH10 MYH14 MYH9 MYL12A MYL12B MYL6 MYO18A MYO1C MYO1D MYO1E MYO5A NBN NFX1 NGEF NLRP1 NOL7 NONO NOP2 NPM1 NPM3 NSUN2 NUCLEOLIN NUFIP1
NUMA1 NUP107 NUP155 NUP205 NUP214 NUP35 NUP98 NUPR1 OCRL OPA1 OXSR1 P4HA1 P4HB PABPC1 PABPN1 PAF1 PARP1 PAXIP1 PCBP1 PCBP2 PDCD11 PDGFRA PDHA1 PELO PFKL
PFN1 PGC PHGDH PICALM PIK3CA PJA2 PKM PLEC PLS3 PMS1 PNN POLR2A PPIA PPP1CA PPP1R12A PPP1R9B PPP2R1A PPP5C PRDX1 PRDX2 PRKDC PRRC2C PSMC5 PSMD4 PTBP1
RACK1 RAD21 RALY RAN RB1 RBM14 RBM27 RBM34 RBM39 RCHY1 RCL1 RECQL4 RELA RFC3 RFC4 RMND5B RN7SK RNF20 RNF40 ROR1 RPL10A RPL13 RPL15 RPL17 RPL18
RPL18A RPL21 RPL23 RPL23A RPL24 RPL26L1 RPL27A RPL28 RPL30 RPL31 RPL4 RPL6 RPL7 RPL7A RPLP0 RPLP1 RPN1 RPN2 RPS10 RPS11 RPS13 RPS15 RPS15A RPS16 RPS17
RPS18 RPS19 RPS2 RPS20 RPS25 RPS26 RPS27 RPS3 RPS3A RPS4X RPS5 RPS6 RPS7 RPS8 RPS9 RRBP1 RRM2 RRP15 RRS1 RTCB RUNX1 RUVBL1 RUVBL2 S100A10 SAFB
SART3 SEC31A SEPTIN11 SEPTIN7 SEPTIN9 SERBP1 SERPINH1 SETD1B SF3A1 SF3A3 SF3B1 SF3B2 SFPQ SFXN1 SIPA1L1 SIPA1L3 SIRT7 SKIC2 SKP1 SKP2 SLC25A1 SLC25A22 SLC25A3 SLC25A5 SLIRP
SLTM SMAD1 SMAD2 SMAD3 SMAD4 SMARCB1 SMC2 SMC3 SMC4 SNRNP70 SNRPD2 SNRPD2P1 SNRPE SNU13 SNW1 SPTAN1 SPTBN1 SQSTM1 SRCAP SRP14 SRRM2 SRSF7 SRSF9 SSRP1 STAT1
STAT3 STAU1 STIP1 STK26 SUPT16H SUPT5H SYDE1 SYNCRIP TAF15 TAF7 TAGLN2 TAL1 TARDBP TBCB TCEA1 TCOF1 TERF1 TERF2 TGFB1 TJP1 TMEM33 TMOD3 TMPO TP53 TPM1
TPM2 TPM3 TPM4 TPR TRAF2 TRAP1 TRIM14 TRIM28 TRIM33 TRIP12 TUBA1A TUBA1B TUBB TUBB3 TUBB4B TUBB6 TWF1 UBE2A UBE2L6 UBE2S UBL4A UBR5 UNC45A UQCRFS1 VAPA
VARS1 VDAC2 VIL1 VIM WWP2 XRCC3 XRCC6 XRN2 YBX1 YBX3 YES1 ZC3H13 ZNF638
